# PMC3287420-NIHMS268846-supplement-5.xls-Hits-summary-LRRK2-IN-1 Hits Summary LRRK2

Organism: Homo sapiens
Source: Enrichr library Rummagene kinases
Set type: gene sets mined from supplementary tables of open-access papers
Resource: https://rummagene.com/

Genes (13):
AURKA, AURKB, CHEK2, DCLK1, DCLK2, LRRK2, MAPK7, MKNK2, MYLK, NUAK1, PLK1, PLK4, TNK1

Study: PMC3287420
